Set: PMC8462373-peerj-09-12197-s001.docx-2-Up-regulated Hub Genes N 19
Species: Homo sapiens
Database: Enrichr library Rummagene signatures
Study: PMC8462373
Set type: gene sets mined from supplementary tables of open-access papers
Resource: https://rummagene.com/

Labelled up (19):
- ASPM (assembly factor for spindle microtubules)
- AURKA (aurora kinase A)
- CCNB2 (cyclin B2)
- CDK1 (cyclin dependent kinase 1)
- CDKN3 (cyclin dependent kinase inhibitor 3)
- CENPF (centromere protein F)
- DLGAP5 (DLG associated protein 5)
- DTL (denticleless E3 ubiquitin protein ligase adapter)
- ECT2 (epithelial cell transforming 2)
- FOXM1 (forkhead box M1)
- GINS1 (GINS complex subunit 1)
- KIF20A (kinesin family member 20A)
- KPNA2 (karyopherin subunit alpha 2)
- MKI67 (marker of proliferation Ki-67)
- NCAPG (non-SMC condensin I complex subunit G)
- NUSAP1 (nucleolar and spindle associated protein 1)
- PRC1 (protein regulator of cytokinesis 1)
- TOP2A (DNA topoisomerase II alpha)
- TPX2 (TPX2 microtubule nucleation factor)
